Organism: Homo sapiens
Source: Enrichr library BioPlex 2017
Set type: proteins that physically interact with the named protein or belong to its complex
Resource: http://bioplex.hms.harvard.edu/

Genes (14):
- ABHD5 (abhydrolase domain containing 5, lysophosphatidic acid acyltransferase)
- CDC50A (cell division cycle 50 P4-ATPase accessory subunit A)
- CDH5 (cadherin 5)
- FAF2 (Fas associated factor family member 2)
- IL9R (interleukin 9 receptor)
- ITCH (itchy E3 ubiquitin protein ligase)
- KCNA5 (potassium voltage-gated channel subfamily A member 5)
- MBTPS2 (membrane bound transcription factor peptidase, site 2)
- SLC13A2 (solute carrier family 13 member 2)
- SLC17A2 (solute carrier family 17 member 2)
- SYNE4 (spectrin repeat containing nuclear envelope family member 4)
- TEX28 (testis expressed 28)
- TMEM63A (transmembrane protein 63A)
- WWP1 (WW domain containing E3 ubiquitin protein ligase 1)

Gene list: TMEM66
